CHARCOT-MARIE-TOOTH DISEASE, AXONAL, TYPE 2F
Homo sapiens, DisGeNET, all sources

UMLS: C1847823
Class: Disease or Syndrome

Score 0.3 or more (1):
HSPB1

Score below 0.1, mostly text-mined (5):
- HSPB2 (heat shock protein family B (small) member 2)
- HSPB3 (heat shock protein family B (small) member 3)
- MAD2L1BP (MAD2L1 binding protein)
- KIF1B (kinesin family member 1B)
- HSPB8 (heat shock protein family B (small) member 8)
